# Alzheimer disease type 1

Organism: Homo sapiens
Source: Enrichr library Rare Diseases AutoRIF Gene Lists
Set type: genes associated with a disease
Resource: https://amp.pharm.mssm.edu/geneshot/

Genes (9):
- APOE (apolipoprotein E)
- APP (amyloid beta precursor protein)
- DHCR24 (24-dehydrocholesterol reductase)
- MAPT (microtubule associated protein tau)
- NPB (neuropeptide B)
- NR1H3 (nuclear receptor subfamily 1 group H member 3)
- PRKN (parkin RBR E3 ubiquitin protein ligase)
- PSEN1 (presenilin 1)
- PSEN2 (presenilin 2)
